Organism: Mus musculus
Source: miEAA, GO Annotations indirect mature

microRNAs (2):
- mmu-miR-149-5p
- mmu-miR-340-5p

microRNA set: 1-alkenylglycerophosphocholine O-acyltransferase activity (GO:0047159)
